Organism: Danio rerio
Source: Gene Ontology annotations
Aspect: biological process
Evidence codes: IEA electronic annotation

Genes annotated directly (2):
- slc16a6a (solute carrier family 16 member 6a): involved in, IEA
- slc16a6b (solute carrier family 16 member 6b): involved in, IEA

Further genes annotated to more specific terms (132):
- slc7a10a (solute carrier family 7 member 10a)
- slc26a1 (solute carrier family 26 member 1)
- slc13a5a (solute carrier family 13 member 5a)
- spx (spexin hormone)
- slc38a2 (solute carrier family 38 member 2)
- slc23a1 (solute carrier family 23 member 1)
- slc26a6l2 (solute carrier family 26 member 6, like 2)
- lrrc8c (leucine rich repeat containing 8 VRAC subunit C)
- abcd1 (ATP binding cassette subfamily D member 1)
- slc26a6.2 (solute carrier family 26 member 6, tandem duplicate 2)
- slc38a4 (solute carrier family 38 member 4)
- slc26a5 (solute carrier family 26 member 5)
- slc25a38b (solute carrier family 25 member 38b)
- slco3a1a (solute carrier organic anion transporter family member 3A1a)
- slc7a1a (solute carrier family 7 member 1a)
- slc15a4 (solute carrier family 15 member 4)
- slc25a1b (slc25a1 solute carrier family 25 member 1b)
- lrrc8ab (leucine rich repeat containing 8 VRAC subunit Ab)
- slc1a9 (solute carrier family 1 member 9)
- slc25a1a (solute carrier family 25 member 1a)
- zgc:165507 (zgc:165507)
- slc7a2 (solute carrier family 7 member 2)
- slc38a5a (solute carrier family 38 member 5a)
- slc66a1 (solute carrier family 66 member 1)
- slc16a3a (solute carrier family 16 member 3a)
- slc6a1a (solute carrier family 6 member 1a)
- si:dkey-202g17.3 (si:dkey-202g17.3)
- pla2g3 (phospholipase A2 group III)
- slc1a2b (solute carrier family 1 member 2b)
- si:zfos-323e3.4 (si:zfos-323e3.4)
- slc25a26 (solute carrier family 25 member 26)
- mfsd2aa (MFSD2 lysolipid transporter A, lysophospholipid a)
- slc6a6b (solute carrier family 6 member 6b)
- slc5a6a (solute carrier family 5 member 6a)
- slc17a5 (solute carrier family 17 member 5)
- slc3a2a (solute carrier family 3 member 2a)
- si:ch73-352p4.8 (si:ch73-352p4.8)
- slc7a9 (solute carrier family 7 member 9)
- si:ch211-117c9.5 (si:ch211-117c9.5)
- slc43a1a (solute carrier family 43 member 1a)
- slco1d1 (solute carrier organic anion transporter family, member 1D1)
- ttyh3b (tweety family member 3b)
- fabp1a (fatty acid binding protein 1a, liver)
- slc1a4 (solute carrier family 1 member 4)
- slc16a10 (solute carrier family 16 member 10)
- slc35d1b (solute carrier family 35 member D1b)
- si:ch1073-513e17.1 (si:ch1073-513e17.1)
- mfsd2ab (MFSD2 lysolipid transporter A, lysophospholipid b)
- slc1a8b (solute carrier family 1 member 8b)
- si:cabz01068815.1 (si:cabz01068815.1)
- slc7a11 (solute carrier family 7 member 11)
- ucp2 (uncoupling protein 2)
- si:dkey-246g23.4 (si:dkey-246g23.4)
- slc46a1 (solute carrier family 46 member 1)
- slc26a10 (solute carrier family 26 member 10)
- zgc:158427 (zgc:158427)
- mfsd12a (major facilitator superfamily domain containing 12a)
- si:ch211-132b12.6 (si:ch211-132b12.6)
- slc17a6a (solute carrier family 17 member 6a)
- slc16a1b (solute carrier family 16 member 1b)
- slc16a5a (solute carrier family 16 member 5a)
- fabp10b (fatty acid binding protein 10b, liver basic)
- slc25a22a (solute carrier family 25 member 22a)
- slc5a12 (solute carrier family 5 member 12)
- slc1a6 (solute carrier family 1 member 6)
- slc25a15b (solute carrier family 25 member 15b)
- cpt2 (carnitine palmitoyltransferase 2)
- slc38a11 (solute carrier family 38 member 11)
- slc6a6a (solute carrier family 6 member 6a)
- slc6a22.1 (solute carrier family 6 member 22, tandem duplicate 1)
- slc25a22b (solute carrier family 25 member 22b)
- si:ch211-283g2.1 (si:ch211-283g2.1)
- slc38a9 (solute carrier family 38 member 9)
- slc1a8a (solute carrier family 1 member 8a)
- slc17a8 (solute carrier family 17 member 8)
- slc7a6 (solute carrier family 7 member 6)
- slc5a8l (solute carrier family 5 member 8, like)
- si:ch211-132b12.3 (si:ch211-132b12.3)
- rbp1.1 (retinol binding protein 1, cellular, tandem duplicate 1)
- slc7a3a (solute carrier family 7 member 3a)
- fabp10a (fatty acid binding protein 10a, liver basic)
- sfxn5b (sideroflexin 5b)
- abcb11a (ATP binding cassette subfamily B member 11a)
- slc25a10a (solute carrier family 25 member 10a)
- slc7a8b (solute carrier family 7 member 8b)
- slc38a6 (solute carrier family 38 member 6)
- slc26a2 (solute carrier family 26 member 2)
- slc25a29 (solute carrier family 25 member 29)
- slc16a12b (solute carrier family 16 member 12b)
- mpc2a (mitochondrial pyruvate carrier 2a)
- pla2g12b (phospholipase A2, group XIIB)
- slc23a2 (solute carrier family 23 member 2)
- si:dkey-126h10.1 (si:dkey-126h10.1)
- slc16a8 (solute carrier family 16 member 8)
- slc7a10b (solute carrier family 7 member 10b)
- mpc1 (mitochondrial pyruvate carrier 1)
- slc17a6b (solute carrier family 17 member 6b)
- slc25a44a (solute carrier family 25 member 44a)
- fabp1b.2 (fatty acid binding protein 1b, liver, tandem duplicate 2)
- slc25a35 (solute carrier family 25 member 35)
- tmem44 (transmembrane protein 44)
- slc51a (solute carrier family 51 member A)
- slco3a1b (solute carrier organic anion transporter family member 3A1b)
- slc17a7b (solute carrier family 17 member 7b)
- slc38a7 (solute carrier family 38 member 7)
- abcd4 (ATP binding cassette subfamily D member 4)
- slc26a4 (solute carrier family 26 member 4)
- rbp7a (retinol binding protein 7a, cellular)
- slc16a7 (solute carrier family 16 member 7)
- pla2g1b (phospholipase A2, group IB (pancreas))
- sfxn5a (sideroflexin 5a)
- slc6a14 (solute carrier family 6 member 14)
- abcb11b (ATP binding cassette subfamily B member 11b)
- lrrc8da (leucine rich repeat containing 8 VRAC subunit Da)
- slc6a1l (solute carrier family 6 member 1, like)
- slc7a8a (solute carrier family 7 member 8a)
- slc6a17 (solute carrier family 6 member 17)
- slc10a4 (solute carrier family 10 member 4)
- si:dkeyp-120h9.1 (si:dkeyp-120h9.1)
- vps18 (VPS18 core subunit of CORVET and HOPS complexes)
- slc10a1 (solute carrier family 10 member 1)
- slc16a4 (solute carrier family 16 member 4)
- cpt1b (carnitine palmitoyltransferase 1B (muscle))
- slc25a38a (solute carrier family 25 member 38a)
- proca1 (protein interacting with cyclin A1)
- slc7a5 (solute carrier family 7 member 5)
- fabp1b.1 (fatty acid binding protein 1b, tandem duplicate 1)
- slc6a15 (solute carrier family 6 member 15)
- slc6a8 (solute carrier family 6 member 8)
- slc38a8a (solute carrier family 38 member 8a)
- slc7a3b (solute carrier family 7 member 3b)
- si:ch211-132b12.2 (si:ch211-132b12.2)

GO term: organic acid transport
The directed movement of organic acids, any acidic compound containing carbon in covalent linkage, into, out of or within a cell, or between cells, by means of some agent such as a transporter or pore.
Identifier: GO:0015849
Parent terms: is a transport
Child terms with annotated genes: alkanesulfonate transmembrane transport (2); carboxylic acid transport (133)
